GO term: Cdc42 GTPase complex
Species: Candida dubliniensis CD36
Database: Gene Ontology annotations
Description: A protein complex formed by the association of the small GTPase Cdc42 with additional proteins. In Schizosaccharomyces the complex contains the Cdc42, Ras1, Scd1, Scd2, andShk1 proteins, and functions in the Ras1-Scd GTPase signaling pathway.
Identifier: GO:0071521
Synonyms: Ras1-Scd1-Scd2-Cdc42-Shk1 complex
Parent terms: is a intracellular protein-containing complex; is a GTPase complex
Aspect: cellular component
Evidence codes: IEA electronic annotation

Genes annotated directly (2):
- CST20 (mitogen-activated protein kinase kinase kinase kinase): part of, IEA
- CDC42 (Rho family GTPase): part of, IEA
